Organism: Mus musculus
Source: Gene Ontology annotations
Aspect: cellular component
Evidence codes: IBA biological aspect of ancestor; IEA electronic annotation; ISO sequence orthology

Genes annotated directly (6):
- Igf1r: part of, IBA; ISO
- Ins2: part of, ISO
- Irs1: part of, ISO
- Insrr: part of, IBA
- Insr: part of, IBA; IEA; ISO
- Ins1: part of, ISO

GO term: insulin receptor complex
A disulfide-bonded, heterotetrameric receptor complex. The alpha chains are entirely extracellular, while each beta chain has one transmembrane domain. The ligand binds to the alpha subunit extracellular domain and the kinase is associated with the beta subunit intracellular domain.
Identifier: GO:0005899
Parent terms: is a plasma membrane signaling receptor complex; is a protein kinase complex
